# IDAZOXAN

Organism: Homo sapiens
Source: Probes & Drugs

Targets (21):
- RORC (RAR related orphan receptor C): biochemical pActivity 4.8
- PMP22 (peripheral myelin protein 22): biochemical pActivity 4.57
- NPSR1 (neuropeptide S receptor 1): biochemical pActivity 5.0
- NISCH (nischarin): biochemical pActivity 6.52; cellular pActivity 5.9
- ADRA2A (adrenoceptor alpha 2A): antagonist; biochemical pActivity 7.35; drug target
- ADRA1D (adrenoceptor alpha 1D): biochemical pActivity 6.85
- ADRA1A (adrenoceptor alpha 1A): biochemical pActivity 6.85
- ADRA2B (adrenoceptor alpha 2B): antagonist; biochemical pActivity 7.35; drug target
- MAPT (microtubule associated protein tau): biochemical pActivity 4.58
- ALDH1A1 (aldehyde dehydrogenase 1 family member A1): biochemical pActivity 4.75
- ADRA1B (adrenoceptor alpha 1B): biochemical pActivity 6.85
- GMNN (geminin DNA replication inhibitor): biochemical pActivity 5.1
- ADRA2C (adrenoceptor alpha 2C): antagonist; biochemical pActivity 7.35; drug target
- MAOB (monoamine oxidase B): biochemical pActivity 7.55
- KDM4E (lysine demethylase 4E): biochemical pActivity 4.4
- LMNA (lamin A/C): biochemical pActivity 5.32
- MAOA (monoamine oxidase A): biochemical pActivity 7.55
- HTR1A (5-hydroxytryptamine receptor 1A): biochemical pActivity 6.18
- HTR7 (5-hydroxytryptamine receptor 7): biochemical pActivity 6.0
- BLM (BLM RecQ like helicase): biochemical pActivity 8.89
- MTOR (mechanistic target of rapamycin kinase): cellular pActivity 5.0
